# Brain - Hypothalamus Female 70-79

Organism: Homo sapiens
Source: Enrichr library GTEx Tissues V8 2023
Set type: genes expressed above or below average in a tissue or tissue sample
Resource: https://gtexportal.org/home/

Up-regulated or higher (100):
RFTN2, CMTM5, CLEC9A, PIP4K2A, MTURN, CLDND1, TMEM235, HIPK2, QDPR, PCP2, PPP1R17, OR4F5, PAAF1, TMEM144, PLEKHB1, NKX2-2, PAIP2B, MOG, FAM222A, MBP, LPAR1, DYNC1LI2, FABP7, LHFPL3, GPR62,
KLHL32, OLIG1, MOBP, SCD5, S100B, KIF6, NEUROG1, CERCAM, FAM107A, CHADL, BSPH1, KCNG4, CARNS1, OR4F29, NKX6-2, CALB1, HOMER3, TNR, IFI27L2, C12orf76, ARHGEF33, C10orf90, SYNDIG1, CNDP1, CA8,
ERMN, RAB11FIP4, SOX8, SLAIN1, RND2, IFNA6, CTNNA3, PRR18, PVALB, HAPLN2, TMEM278, SPINK6, ROM1, GRID2, TMEM74, EVI2A, GNG13, PDE6B, DBNDD2, KLRC2, SPOCK3, FOXO4, TP53INP2, NIPAL3, PKP4,
COLGALT2, ASPA, FAM181B, FGF1, BCAS1, CLEC19A, SLCO1A2, CNP, SLC5A11, MAP6D1, MT3, PAQR6, LHPP, GOLGA7, PSRC1, C18orf32, FEZ1, SH3GL3, CNTN2, FGF20, OLIG2, SHTN1, ATG4C, NDRG2, DNER
